Disease: episodic ataxia type 2
Species: Mus musculus
Database: Rat Genome Database disease ontology annotations
Description: An episodic ataxia that is characterized by periodic ataxia and nystagmus, and has material basis in autosomal dominant inheritance of mutation in the calcium channel gene CACNA1A.
Identifier: DOID:0050990
Synonyms: acetazolamide-responsive episodic ataxia syndrome; Acetazolamide-Responsive Hereditary Paroxysmal Cerebellar Ataxia; APCA; Ataxia, Familial Paroxysmal; CAPA; Cerebellar ataxia, paroxysmal, Acetazolamide-responsive
Parent terms: is a episodic ataxia; is a pathologic nystagmus
Evidence codes: IAGP association of genotype and phenotype; ISO sequence orthology

Genes annotated directly (1):
- Cacna1a (calcium channel, voltage-dependent, P/Q type, alpha 1A subunit): IAGP from MouseDO; ISO from OMIM; ISO from ClinVar PMID:10024348; 4 more
